deacetylase activity
Pseudomonas aeruginosa PAO1, Gene Ontology annotations

Catalysis of the hydrolysis of an acetyl group from a substrate molecule.

Identifier: GO:0019213
Parent terms: is a deacylase activity
Child terms with annotated genes: N-acetylglucosamine-6-phosphate deacetylase activity (1); acetylornithine deacetylase activity (2); protein lysine deacetylase activity (4); acetylputrescine deacetylase activity (2); N-acetyldiaminopimelate deacetylase activity (2); O-acetyl-ADP-ribose deacetylase activity (1)
Aspect: molecular function
Evidence codes: IBA biological aspect of ancestor; IDA direct assay; IEA electronic annotation

Genes annotated directly (3):
- argE (acetylornithine deacetylase): enables, IEA
- PA5390 (acetylornithine deacetylase): enables, IEA
- pelA (hypothetical protein): enables, IDA PMID:23504011; IBA

Further genes annotated to more specific terms (8):
aphA PA0321 PA1125 PA2922 PA3693 PA3758 PA3774 PA4344
